Organism: Homo sapiens
Source: Orphanet rare diseases and associated genes

Associated genes (1):
- TECPR2 (tectonin beta-propeller repeat containing 2): disease-causing germline mutation(s), PMID:23176824

Disease: Hereditary sensory and autonomic neuropathy due to TECPR2 mutation
A rare genetic peripheral neuropathy characterized by early hypotonia evolving to spastic paraparesis, areflexia, decreased pain and temperature sensitivity, autonomic neuropathy, gastroesophageal reflux disease, recurrent pneumonia and respiratory problems. Patients also have intellectual disability and dysmorphic features, including mild brachycephalic microcephaly, short broad neck, low anterior hairline and coarse face.
Identifier: ORPHA:320385
Parent terms: is a Autosomal recessive hereditary sensory and autonomic neuropathy; is a Autosomal recessive complex spastic paraplegia; is a Rare syndromic intellectual disability without multiple congenital anomalies/dysmorphic syndrome
